Pectus Carinatum
Homo sapiens, Rat Genome Database disease ontology annotations

A developmental anomaly characterized by abnormal anterior protrusion of the STERNUM and adjacent COSTAL CARTILAGE.

Identifier: DOID:9004665
Synonyms: Arcuate Pectus Carinatum; Arcuate Pectus Carinatums; Chondrogladiolar Pectus Carinatum; Chondrogladiolar Pectus Carinatums; Chondromanubrial Pectus Carinatum; Chondromanubrial Pectus Carinatums
Parent terms: is a bone development disease; is a cartilage disease; is a Musculoskeletal Abnormalities
Evidence codes: IAGP association of genotype and phenotype

Genes annotated directly (74):
- BRCA2 (BRCA2 DNA repair associated): IAGP from ClinVar PMID:10882858
- OBSL1 (obscurin like cytoskeletal adaptor 1): IAGP from ClinVar PMID:19481195; IAGP from ClinVar PMID:25741868
- POGLUT1 (protein O-glucosyltransferase 1): IAGP from ClinVar PMID:28492532
- FBN2 (fibrillin 2): IAGP from ClinVar PMID:28492532
- GALNS (galactosamine (N-acetyl)-6-sulfatase): IAGP from ClinVar PMID:10814710; IAGP from ClinVar PMID:15235041
- COASY (Coenzyme A synthase): IAGP from ClinVar PMID:25741868
- MYH7 (myosin heavy chain 7): IAGP from ClinVar PMID:12820698
- COL9A3 (collagen type IX alpha 3 chain): IAGP from ClinVar PMID:28492532
- SBF1 (SET binding factor 1): IAGP from ClinVar PMID:25741868; IAGP from ClinVar PMID:28492532; IAGP from ClinVar PMID:37091313; 1 more
- C19orf12 (chromosome 19 open reading frame 12): IAGP from ClinVar PMID:25741868
- EARS2 (glutamyl-tRNA synthetase 2, mitochondrial): IAGP from ClinVar PMID:22492562
- KRAS (KRas proto-oncogene, GTPase): IAGP from ClinVar PMID:17056636
- ASXL3 (ASXL transcriptional regulator 3): IAGP from ClinVar PMID:25741868
- COL1A2 (collagen type I alpha 2 chain): IAGP from ClinVar PMID:25741868
- CLCN1 (chloride voltage-gated channel 1): IAGP from ClinVar PMID:28492532
- DNMT3A (DNA methyltransferase 3 alpha): IAGP from ClinVar PMID:28492532; IAGP from ClinVar PMID:34315901
- ATRX (ATRX chromatin remodeler): IAGP from ClinVar PMID:10995512
- GLI3 (GLI family zinc finger 3): IAGP from ClinVar PMID:20672375
- KMT2D (lysine methyltransferase 2D): IAGP from ClinVar PMID:25741868
- SIN3A (SIN3 transcription regulator family member A): IAGP from ClinVar PMID:25741868
- SCN4A (sodium voltage-gated channel alpha subunit 4): IAGP from ClinVar PMID:1310898
- COL3A1 (collagen type III alpha 1 chain): IAGP from ClinVar PMID:20301667
- ATP7B (ATPase copper transporting beta): IAGP from ClinVar PMID:10453196
- FBN1 (fibrillin 1): IAGP from ClinVar; IAGP from ClinVar PMID:10486319; IAGP from ClinVar PMID:10874320; 8 more
- SLC26A2 (solute carrier family 26 member 2): IAGP from ClinVar PMID:10465113
- LAMA2 (laminin subunit alpha 2): IAGP from ClinVar PMID:25741868
- PTPN11 (protein tyrosine phosphatase non-receptor type 11): IAGP from ClinVar PMID:11992261; IAGP from ClinVar PMID:25741868
- NAGLU (N-acetyl-alpha-glucosaminidase): IAGP from ClinVar PMID:37091313
- COL6A1 (collagen type VI alpha 1 chain): IAGP from ClinVar PMID:25741868
- CREBBP (CREB binding lysine acetyltransferase): IAGP from ClinVar PMID:20684013
- TRPS1 (transcriptional repressor GATA binding 1): IAGP from ClinVar PMID:11112658
- IDUA (alpha-L-iduronidase): IAGP from ClinVar PMID:11735025
- RPS6KA3 (ribosomal protein S6 kinase A3): IAGP from ClinVar PMID:16199547; IAGP from ClinVar PMID:25741868
- CYP27B1 (cytochrome P450 family 27 subfamily B member 1): IAGP from ClinVar PMID:25741868
- PTCH1 (patched 1): IAGP from ClinVar PMID:25741868
- FTSJ1 (FtsJ RNA 2'-O-methyltransferase 1): IAGP from ClinVar PMID:25741868
- INPP5K (inositol polyphosphate-5-phosphatase K): IAGP from ClinVar PMID:25741868
- LTBP4 (latent transforming growth factor beta binding protein 4): IAGP from ClinVar PMID:25741868
- GABRA1 (gamma-aminobutyric acid type A receptor subunit alpha1): IAGP from ClinVar PMID:28492532
- GLB1 (galactosidase beta 1): IAGP from ClinVar PMID:25741868
- DVL1 (dishevelled segment polarity protein 1): IAGP from ClinVar PMID:25741868
- SCN11A (sodium voltage-gated channel alpha subunit 11): IAGP from ClinVar PMID:25741868
- NF1 (neurofibromin 1): IAGP from ClinVar PMID:21354044
- COL2A1 (collagen type II alpha 1 chain): IAGP from ClinVar PMID:15895462; IAGP from ClinVar PMID:17078022
- MYO15A (myosin XVA): IAGP from ClinVar PMID:24033266
- MEGF10 (multiple EGF like domains 10): IAGP from ClinVar PMID:25741868
- COL11A2 (collagen type XI alpha 2 chain): IAGP from ClinVar PMID:15922184
- MORC2 (MORC family CW-type zinc finger 2): IAGP from ClinVar PMID:25741868
- TGFBR1 (transforming growth factor beta receptor 1): IAGP from ClinVar PMID:16596670
- PTDSS1 (phosphatidylserine synthase 1): IAGP from ClinVar PMID:28492532
- SMAD2 (SMAD family member 2): IAGP from ClinVar PMID:25741868
- CHRNB2 (cholinergic receptor nicotinic beta 2 subunit): IAGP from ClinVar PMID:26467025
- SOS1 (SOS Ras/Rac guanine nucleotide exchange factor 1): IAGP from ClinVar PMID:16267129; IAGP from ClinVar PMID:17143285; IAGP from ClinVar PMID:25741868; 1 more
- SNAP25 (synaptosome associated protein 25): IAGP from ClinVar PMID:25741868
- TRNT1 (tRNA nucleotidyl transferase 1): IAGP from ClinVar PMID:28492532
- TGFBR2 (transforming growth factor beta receptor 2): IAGP from ClinVar PMID:25741868
- AVPR2 (arginine vasopressin receptor 2): IAGP from ClinVar PMID:15872203
- TRAF7 (TNF receptor associated factor 7): IAGP from ClinVar PMID:25741868
- CACNA1E (calcium voltage-gated channel subunit alpha1 E): IAGP from ClinVar PMID:25741868
- DHTKD1 (dehydrogenase E1 and transketolase domain containing 1): IAGP from ClinVar PMID:28492532
- NFATC1 (nuclear factor of activated T cells 1): IAGP from ClinVar PMID:28492532
- MAP2K2 (mitogen-activated protein kinase kinase 2): IAGP from ClinVar PMID:17366577; IAGP from ClinVar PMID:22753777; IAGP from ClinVar PMID:24033266
- MAP2K1 (mitogen-activated protein kinase kinase 1): IAGP from ClinVar PMID:25741868
- EFEMP1 (EGF-like fibulin extracellular matrix protein 1): IAGP from ClinVar PMID:25741868
- ASS1 (argininosuccinate synthase 1): IAGP from ClinVar PMID:11941481
- LZTS1 (leucine zipper tumor suppressor 1): IAGP from ClinVar PMID:28492532
- PNKP (polynucleotide kinase 3'-phosphatase): IAGP from ClinVar PMID:17576681
- TTN (titin): IAGP from ClinVar PMID:37091313
- PYGM (glycogen phosphorylase, muscle associated): IAGP from ClinVar PMID:25741868
- SLC12A2 (solute carrier family 12 member 2): IAGP from ClinVar PMID:25741868
- LINS1 (lines homolog 1): IAGP from ClinVar PMID:25741868
- TGFB3 (transforming growth factor beta 3): IAGP from ClinVar PMID:25741868
- TGFB2 (transforming growth factor beta 2): IAGP from ClinVar PMID:22772368
- TBX2 (T-box transcription factor 2): IAGP from ClinVar PMID:25741868

Genes annotated directly: IAGP from ClinVar (12):
- ASH1L (ASH1 like histone lysine methyltransferase)
- CIC (capicua transcriptional repressor)
- EIF5A (eukaryotic translation initiation factor 5A)
- HNRNPU (heterogeneous nuclear ribonucleoprotein U)
- KDM5B (lysine demethylase 5B)
- PIEZO2 (piezo type mechanosensitive ion channel component 2)
- PPP2R5D (protein phosphatase 2 regulatory subunit B'delta)
- SETD5 (SET domain containing 5)
- SNRNP200 (small nuclear ribonucleoprotein U5 subunit 200)
- STAG2 (STAG2 cohesin complex component)
- TRMU (tRNA mitochondrial 2-thiouridylase)
- TSC1 (TSC complex subunit 1)
